Organism: Mus musculus
Source: Gene Ontology annotations
Aspect: biological process
Evidence codes: IBA biological aspect of ancestor; IDA direct assay; IEA electronic annotation; ISO sequence orthology

Genes annotated directly (8):
- Agmat (agmatinase): involved in, IBA
- Arg1 (arginase, liver): involved in, IEA; ISO
- Ddah1 (dimethylarginine dimethylaminohydrolase 1): involved in, IEA; ISO
- Nos1 (nitric oxide synthase 1, neuronal): involved in, IBA; ISO
- Nos2 (nitric oxide synthase 2, inducible): involved in, IDA PMID:1383204; IBA; IEA; ISO
- Nos3 (nitric oxide synthase 3, endothelial cell): involved in, IBA; IEA; ISO
- Oat (ornithine aminotransferase): involved in, IBA
- Padi3 (peptidyl arginine deiminase, type III): involved in, ISO

GO term: L-arginine catabolic process
The chemical reactions and pathways resulting in the breakdown of L-arginine.
Identifier: GO:0006527
Synonyms: arginine breakdown; arginine catabolism; arginine degradation
Parent terms: is a arginine metabolic process; is a amino acid catabolic process; is a proteinogenic amino acid catabolic process
